# VEGF ligand-receptor interactions

Organism: Homo sapiens
Source: Harmonizome dataset Reactome Pathways 2024
Set type: pathway
Association: protein-pathway associations from curated pathways
Measurement: association by literature curation

Genes (8):
VEGFA, KDR, FLT1, VEGFB, PGF, FLT4, VEGFD, VEGFC

Link: https://reactome.org/PathwayBrowser/#/R-HSA-194313
